Xeno clon 10 max var5 fc 2
Homo sapiens, Enrichr library Enrichr Users Contributed Lists 2020

Set type: gene lists contributed by users
Resource: https://maayanlab.cloud/Enrichr

Genes (45):
PGA5, KRT6C, PGA3, MYO5A, KRT6B, HNRNPC, LRRC37A3, MST1L, FOXD4L4, LRP1B, LRRC37B, SORCS3, HNRNPCL4, POLR2J2, LRRC37A2, DHRS4L1, FOXD4L3, SALL3, RIMBP3C, FOXD4L1, RIMBP3B, ANAPC1, DHRS4L2, ADAM17, HNRNPCL1,
FMN2, AICDA, HNRNPCL2, PLCH2, FOXD4L5, RIMBP3, ARHGAP6, KRT6A, FOXD4, PGA4, FOXD4L6, LRRC37A, CDC50B, POLR2J, MST1, POLR2J3, MUC6, DHRS4, PRG4, SPRY3
